Relations of Homo sapiens SGMS1 in curated interaction databases, through Pathway Commons

SGMS1 interacts with APEX1 (BioGRID) [PMID 28986522]; ATXN1 (IntAct/BioGRID/HPRD) [PMID 16713569]; B3GAT1 (BioGRID) [PMID 34079125]; ELOVL5 (BioGRID) [PMID 34079125]; HNRNPL (BioGRID) [PMID 28611215]; RAB2A (BioGRID) [PMID 34079125]; RHOA (BioGRID) [PMID 31871319]; STK4 (BioGRID) [PMID 22863277]; TRIM25 (BioGRID) [PMID 29117863].